# spermidine transmembrane transport

Organism: Aspergillus nidulans FGSC A4
Source: Gene Ontology annotations
Aspect: biological process
Evidence codes: IEA electronic annotation

The process in which spermidine is transported across a membrane.

Genes annotated directly: involved in, IEA (4):
- ANIA_07373 (sodium:solute symporter family protein)
- ANIA_00418 (urea transporter ureA)
- ANIA_08993 (uncharacterized protein)
- ANIA_02598 (sodium:solute symporter family protein)

Identifier: GO:1903711
Parent terms: is a spermidine transport; is a polyamine transmembrane transport
